Gene list: H4K20me1_T-cell acute lymphoblastic leukemia_hg19_1
Species: Homo sapiens
Database: Harmonizome dataset ENCODE Histone Modification Site Profiles
Set type: histone modification site profile
Association: gene-histone modification site profile associations by modification of histone near gene in cell line
Measurement: histone DNA-binding by ChIP-seq

Genes (2166):
A1BG, A1BG-AS1, AACS, AARS1, AARSD1, AASDHPPT, ABAT, ABCA7, ABCD1, ABCG4, ABHD10, ABHD18, ABHD5, ABHD6, ABITRAM, ABL2, ABR, ABRAXAS2, ABT1, ACAA1, ACAD10, ACAD9, ACADM, ACBD3, ACBD4,
ACE, ACOT11, ACR, ACSBG1, ACSF2, ACSS2, ACTA1, ACTR10, ACTR1A, ACTR3B, ACTR5, ADAM19, ADAMTS2, ADAMTS7, ADAT1, ADAT3, ADGRB1, ADGRG3, ADGRL1, ADHFE1, ADIG, ADIPOQ, ADK, ADPRS, ADRB1,
AFTPH, AGAP2, AGAP7P, AGFG2, AGGF1, AGO3, AGPAT1, AGRP, AHCTF1, AHSG, AIRIM, AJUBA, AKAP8L, AKAP9, AKIRIN1, AKR1B1, AKT1S1, AKTIP, ALCAM, ALDH6A1, ALG12, ALG13, ALG8, ALKBH4, ALKBH7,
ALOXE3, ALPI, AMDHD2, AMPD2, ANAPC1, ANAPC16, ANAPC4, ANAPC5, ANAPC7, ANGEL1, ANGEL2, ANKIB1, ANKLE1, ANKMY2, ANKRA2, ANKRD13A, ANKRD13D, ANKRD30BL, ANKRD35, ANKRD36BP1, ANKRD40CL, ANKRD42, ANKRD49, ANKRD54, ANKS3,
ANKS6, ANLN, ANO2, ANO8, ANP32E, ANXA2R, ANXA7, AOC2, AP1S1, AP2A1, AP2M1, AP2S1, AP3M1, AP3M2, AP5M1, AP5Z1, APBB1, APCDD1, APCDD1L, APEX1, APLNR, APLP2, APOB, APOE, APOL6,
APPBP2, APPL1, APPL2, AQP3, AQP5, AQR, ARFIP1, ARGFXP2, ARHGAP10, ARHGAP11B, ARHGAP22, ARHGAP26, ARHGAP31, ARHGAP33, ARHGAP40, ARHGAP45, ARHGEF18, ARHGEF4, ARL1, ARL14EP, ARL3, ARL6IP1, ARL8A, ARMC1, ARMC2,
ARMC6, ARMCX3, ARMH3, ARMH4, ARPC1B, ARPC3, ARPC4, ARPC4-TTLL3, ARRB2, ARRDC2, ARSA, ARSK, ARV1, ASAP1, ASAP3, ASB13, ASB16-AS1, ASB3, ASCC1, ASCC2, ASGR2, ASIC1, ASIC2, ASNSD1, ASPHD1,
ASPHD2, ASPM, ATAD1, ATAD5, ATF1, ATF6B, ATF7, ATF7IP2, ATG16L2, ATG2A, ATG2B, ATG3, ATG4D, ATMIN, ATP13A1, ATP13A3, ATP1A3, ATP2A1, ATP2C2, ATP5F1EP2, ATP5IF1, ATP5MGL, ATP5MJ, ATP5PB, ATP5PD,
ATP6AP2, ATP6V0A1, ATP6V0D1, ATP6V1B1, ATP6V1C1, ATP6V1E1, ATP6V1G1, ATP8B2, ATP8B3, ATP9B, ATPAF1, ATPAF2, ATR, ATRN, ATXN3, ATXN7L3, AUP1, AURKA, AURKAP1, AURKB, AVL9, AXIN1, B3GALNT2, B3GLCT, B3GNT4,
B3GNT7, B3GNT8, B3GNT9, B4GALNT3, B9D1, BACE1, BACE2, BACH2, BAG1, BAK1, BANF1, BAX, BBC3, BBS1, BBX, BCAM, BCAP31, BCAT2, BCKDHB, BCL7B, BCL9L, BCLAF3, BCRP2, BDNF-AS, BECN1,
BFSP2, BHLHE41, BICDL1, BICDL3P, BIK, BIRC2, BLMH, BLOC1S6, BLTP2, BLVRB, BMAL2, BMI1, BMPR2, BNIP1, BOLA3, BOLA3-DT, BORCS6, BORCS8, BORCS8-MEF2B, BPI, BRAP, BRD8, BRI3BP, BRICD5, BRINP1,
BRIP1, BRK1, BRMS1L, BSND, BST1, BSX, BTBD16, BTD, BTN2A1, BUD31, BZW2, C10orf95, C11orf68, C11orf86, C15orf61, C15orf62, C16orf82, C18orf32, C1orf116, C1orf174, C1orf52, C1QL1, C1QL4, C1QTNF1, C1S,
C21orf91, C22orf23, C2CD4B, C2orf15, C2orf68, C2orf69, C2orf76, C3orf49, C4orf33, C5orf15, C5orf24, C5orf34, C6orf120, C7orf25, C7orf33, C9orf40, C9orf43, C9orf72, CA5B, CABP7, CABYR, CACNG3, CACTIN, CACTIN-AS1, CADM4,
CALB2, CALCA, CALCOCO2, CALR, CAMK2A, CAMK4, CAMLG, CAMP, CAMSAP2, CAMTA2, CAPN1, CAPN13, CAPN7, CAPN9, CAPNS1, CARD19, CARM1, CARNS1, CASKIN1, CASP8AP2, CASTOR3P, CASZ1, CATSPERG, CBY1, CCDC107,
CCDC117, CCDC120, CCDC122, CCDC124, CCDC142, CCDC149, CCDC150, CCDC17, CCDC51, CCDC61, CCDC66, CCDC71L, CCDC80, CCDC83, CCDC89, CCKAR, CCNB1, CCND3, CCNE2, CCNG1, CCNH, CCNJL, CCNO, CCNQ, CCNYL1,
CCT2, CCT6A, CCT6A3P, CD24, CD2BP2, CD300A, CD300C, CD320, CD3G, CD55, CD59, CD6, CD69, CD7, CD99P1, CDADC1, CDC20B, CDC40, CDC42EP2, CDC42EP3, CDCA2, CDCA3, CDCA5, CDCA8, CDK12,
CDK18, CDK19, CDK4, CDK5R1, CDK5RAP1, CDKL3, CDKL4, CDKN1A, CDKN2A-AS1, CDKN3, CDON, CDR2L, CDS2, CEACAM6, CEACAM8, CELSR2, CEMP1, CENATAC, CENPE, CENPI, CENPS, CENPS-CORT, CENPV, CENPW, CEP104,
CEP128, CEP152, CEP170, CEP19, CEP20, CEP57, CEP57L1, CEP72, CEP89, CERT1, CFAP119, CFAP276, CFAP57, CFAP58, CFAP61, CFAP92, CFL1P1, CFL2, CGN, CHADL, CHAF1B, CHAT, CHCHD2, CHEK2, CHGB,
CHKB, CHKB-CPT1B, CHMP1B, CHMP3, CHMP5, CHMP6, CHPT1, CHRDL2, CHRNA5, CHRNE, CHST7, CHUK, CIDEA, CILP, CINP, CIROZ, CITED2, CIZ1, CKAP2L, CKAP4, CLCF1, CLDN15, CLDN20, CLDN9, CLIP1,
CLIP2, CLIP4, CLOCK, CLP1, CLPP, CLPS, CLPSL2, CLTCL1, CMPK1, CMPK2, CMTM4, CMTM6, CMTM8, CMTR2, CNEP1R1, CNKSR2, CNNM4, CNOT10, CNOT11, CNOT4, CNP, CNPY1, CNPY4, CNTROB, COA4,
COASY, COG1, COG8, COL16A1, COL18A1, COL1A1, COL6A4P1, COLGALT1, COMMD6, COPB1, COPB2, COPE, COPRS, COPS4, COPS5, COPS6, COQ10B, COQ2, COQ4, COQ8B, CORIN, CORO1A, CORO1B, CORO2A, COX11,
COX14, COX15, COX5B, COX6A1, COX6B1, COX7C, CPD, CPEB4, CPNE2, CPNE3, CPNE4, CPOX, CPSF1, CPSF4, CPT1B, CRBN, CREBRF, CREG1, CREG2, CRELD1, CRELD2, CRK, CRLF2, CRNDE, CRNN,
CRTAP, CRTC1, CRYAA, CRYBA2, CRYBB2P1, CRYBB3, CS, CSDC2, CSF2RA, CSNK1G1, CSPG4, CSRNP1, CSRNP2, CST6, CST9, CSTF1, CTDSP1, CTDSP2, CTNNBIP1, CTR9, CTRL, CTSG, CTSH, CTSZ, CTTN,
CTU1, CTXN1, CTXN2, CUL2, CUTC, CWC15, CWC25, CXCL16, CXCL17, CXCL3, CXorf38, CYB561A3, CYB5R4, CYBRD1, CYFIP1, CYFIP2, CYP1A1, CYP26A1, CYP2R1, CYP2U1, CYP4F12, CYP4F24P, CYP51A1, CYS1, CZIB,
DACH1, DACT3, DAGLB, DAO, DAPK3, DAZAP2, DBI, DBP, DCAF10, DCAF13, DCAF7, DCAKD, DCLRE1C, DCTN5, DCTN6, DCTPP1, DDB2, DDIT4, DDRGK1, DDX1, DDX21, DDX23, DDX27, DDX28, DDX46,
DDX47, DDX49, DDX50, DDX54, DEDD2, DEGS1, DELE1, DENND10, DENND10P1, DENND5A, DENND5B, DENR, DERL2, DFFB, DGCR6L, DHFR, DHPS, DHX30, DHX33, DHX35, DHX37, DHX8, DIABLO, DIMT1, DIP2A,
DLD, DLEC1, DLGAP4, DLGAP5, DMPK, DMWD, DNAAF2, DNAAF8, DNAJA1, DNAJB11, DNAJB7, DNAJB8-AS1, DNAJB9, DNAJC16, DNAJC18, DNAJC2, DNAJC22, DNAJC4, DNAJC8, DNM1, DNMBP-AS1, DNMT3B, DNTTIP1, DOCK11, DOCK4,
DOCK8, DOCK8-AS1, DOCK9, DONSON, DOP1B, DPAGT1, DPF2, DPH3, DPM3, DPP3, DPY19L1, DRAP1, DRC3, DSCR10, DSE, DTX4, DUOX1, DUOXA1, DUS2, DUS3L, DUSP1, DUSP10, DUSP12, DUSP14, DUSP16,
DZANK1, E2F5, E2F8, EAF1, EAPP, EARS2, EBNA1BP2, EBP, ECD, ECI1, ECT2, EDEM3, EDN1, EEF1B2, EEF2K, EEPD1, EFEMP2, EFL1, EFNA1, EHD4, EI24, EIF1AD, EIF1AX, EIF1AY, EIF1B,
EIF2AK2, EIF2B1, EIF2B3, EIF2B5, EIF3L, EIF4G3, ELAC2, ELAPOR1, ELF2, ELF4, ELFN2, ELMO3, ELN, ELOF1, ELP1, ELP6, EMC2, EMC4, EMC6, EME1, EML2, ENAH, ENKUR, ENPP2, ENSA,
ENTPD6, ENTREP3, EOLA1, EOLA2, EPB41L2, EPB41L5, EPHB1, EPHX1, EPN3, ERBB3, ERCC5, ERCC6L2, ERCC6L2-AS1, ERCC8, ERG28, ERI1, ERICH1, ERLEC1, ERMN, ERN1, ERVK13-1, ESF1, ESM1, ESRRA, ESYT2,
ETFB, ETHE1, ETV5, EVA1C, EXOC1, EXOC5, EXOC6B, EXOC7, EXOG, EXOSC10, EXOSC5, EXOSC6, EYA3, EZH1, EZH2, F13A1, F2R, F8A1, F8A2, FAF2, FAH, FAHD1, FAM107A, FAM111B, FAM114A1,
FAM117B, FAM131B, FAM149B1, FAM167A, FAM168A, FAM168B, FAM169BP, FAM216A, FAM219B, FAM221A, FAM222B, FAM234A, FAM24A, FAM24B, FAM24B-CUZD1, FAM32A, FAM76B, FAM81A, FAM89A, FAM89B, FANCB, FANCF, FARSA, FASTKD5, FBN1,
FBRS, FBXL18, FBXL20, FBXO10, FBXO21, FBXO3, FBXO45, FBXO46, FBXO7, FBXW2, FCER1G, FCRLB, FDPS, FER1L6, FER1L6-AS1, FERMT2, FERMT3, FEV, FGB, FGD3, FGF1, FGF23, FGFBP1, FGFBP2, FGFBP3,
FGFR1, FH, FHAD1, FHIP1A, FHL3, FHOD1, FIGNL2, FIS1, FIZ1, FKBP1AP1, FKBP2, FKBP8, FLT3, FLVCR1, FLVCR1-DT, FLYWCH1, FN3KRP, FNDC11, FNDC3A, FNDC5, FNDC9, FOS, FOSB, FOXA3, FOXN1,
FOXN3, FOXRED1, FREM3, FRG1BP, FRMD4A, FRS3, FTL, FTSJ1, FTSJ3, FXR2, FXYD1, FXYD3, FXYD5, FZD1, FZD3, GAB3, GABARAPL1, GABARAPL2, GABRA1, GAD2, GADD45B, GADD45GIP1, GALK1, GALNT12, GANAB,
GAPDH, GAPVD1, GATC, GATD3, GBA1LP, GCAT, GCDH, GCKR, GCLM, GDAP2, GDF15, GDPD3, GEMIN7, GET3, GFER, GFM1, GFPT1, GFRA3, GGA3, GGCX, GGN, GGT5, GGT7, GHITM, GHRHR,
GID4, GINM1, GINS1, GINS3, GINS4, GIPC1, GIT2, GJA10, GJB2, GJD2, GLG1, GLI1, GLI3, GLMN, GLRX2, GLS2, GMDS, GNAS, GNG10, GNG12, GNG8, GNLY, GNPTG, GOLGA5, GOLGA7,
GOLGA7B, GOLPH3, GOLT1B, GORAB, GOSR1, GOT1, GP6, GP9, GPALPP1, GPATCH11, GPATCH3, GPC2, GPC4, GPC5, GPD1L, GPKOW, GPN2, GPN3, GPR101, GPR108, GPR137C, GPR143, GPR157, GPR161, GPR180,
GPR31, GPR55, GPS1, GPSM2, GPX2, GPX4, GREM2, GRIN3B, GRN, GSK3A, GSPT2, GSTCD, GSTO2, GTF2E1, GTF2E2, GTF2H3, GTF3C1, GTF3C2, GTPBP2, GTPBP3, GTPBP6, GVINP1, GYG2P1, GYS1, GZMB,
GZMH, GZMM, H1-0, H1-2, H1-3, H1-4, H2AC11, H2AC13, H2AC17, H2AC4, H2AC6, H2AC7, H2AC8, H2BC11, H2BC13, H2BC17, H2BC18, H2BC4, H2BC5, H2BC7, H2BC8, H2BC9, H2BW1, H2BW2, H3C1,
H3C10, H3C11, H3C12, H3C2, H3C3, H3C4, H3C7, H3C8, H4C1, H4C11, H4C12, H4C13, H4C16, H4C2, H4C5, H4C8, HACE1, HACL1, HADHA, HADHB, HAGH, HAO2, HAPLN2, HASPIN, HAT1,
HAUS6, HBA1, HBP1, HBQ1, HCFC2, HCN2, HCN3, HCST, HDAC1, HDAC11, HDGFL2, HDHD3, HEATR5B, HECTD3, HECTD4, HEG1, HELQ, HEMK1, HERPUD1, HERPUD2, HEXB, HEXD, HEXIM2, HEY1, HHIP,
HIC1, HID1, HIGD1B, HIKESHI, HILPDA, HINFP, HINT1, HINT3, HLA-E, HLTF, HM13, HMBS, HMCES, HMG20B, HMGN2, HMGN4, HNRNPUL2, HNRNPUL2-BSCL2, HOTAIR, HOXB8, HPD, HPSE, HRK, HSCB, HSD11B1L,
HSD11B2, HSD17B1, HSD17B2, HSD17B4, HSH2D, HSP90B1, HSPA12B, HSPA13, HSPA5, HSPB6, HSPB8, HTATSF1, HTR1A, HTR1D, HTR2A, HTR5A, HTRA2, HVCN1, HYCC1, HYCC2, IARS2, ICOSLG, ID1, ID2, ID3,
IDE, IDH1, IDH3A, IDS, IFI30, IFI44, IFNAR1, IFNGR1, IFT20, IFT52, IFTAP, IGFBP6, IGSF6, IK, IKBKE, IKBKG, IL10RA, IL15RA, IL17REL, IL19, IL1R2, IL21, IL21R, IL27RA, IL3,
IL32, IL36G, IL37, IL3RA, IL5, IL6, IL6R, IL6ST, ILK, ILRUN, IMP3, IMP4, IMPDH1, INA, INAFM1, INCA1, ING2, ING3, INO80, INO80B, INO80B-WBP1, INPP4B, INPP5K, INSR, INTS10,
INTS12, INTS15, INTS3, INTS8, IPO5, IQCN, IQGAP2, IQSEC2, IQUB, IRAG1, IRAK4, IRF3, IRF9, IRGQ, IRX5, ISM1, ITCH, ITFG2, ITGA3, ITGA6, ITGB3, ITM2B, ITM2C, ITPKC, IVNS1ABP,
JAGN1, JAK2, JAM3, JMJD6, JOSD1, JPH1, JPT1, JUN, JUNB, JUND, KANK2, KARS1, KAT14, KAT6B, KAT8, KATNIP, KAZALD1, KBTBD11, KBTBD3, KBTBD4, KBTBD6, KCNA1, KCNG4, KCNH2, KCNH8,
KCNJ14, KCNJ9, KCNMB4, KCTD11, KCTD12, KCTD13, KCTD16, KCTD18, KCTD2, KCTD5, KCTD6, KCTD7, KCTD9, KDELR1, KDM2A, KDM4D, KDM5B, KDM5D, KDSR, KGD4, KIAA0513, KIAA0825, KIAA1549, KIAA1549L, KIF1C,
KIF20A, KIF20B, KIF26B, KIF2C, KIF3A, KIF3B, KIF3C, KLC2, KLC4, KLF10, KLF2, KLHDC2, KLHDC3, KLHDC7B, KLHL11, KLHL20, KLHL24, KLHL28, KLHL3, KLHL7, KMT2C, KNSTRN, KPNA2, KRABD4, KRAS,
KRCC1, KREMEN2, KRI1, KRIT1, KRT73, KRT9, KRTAP12-4, KRTAP21-2, KRTAP5-10, KRTAP5-9, KRTCAP2, KRTCAP3, KRTDAP, KSR1, KTI12, KXD1, KYAT1, LACC1, LAG3, LAIR1, LAMB2P1, LAMB3, LAMC3, LAMP1, LARP1,
LARP7, LARS1, LARS2, LAS1L, LAT, LBX2, LCAT, LCE2C, LCK, LCMT2, LCTL, LEAP2, LEFTY2, LEO1, LETMD1, LGMN, LGR6, LHB, LHFPL5, LIAT1, LIFR, LIG1, LILRA2, LILRA5, LIMK1,
LIN28A, LIN52, LIN7C, LINC00160, LINC00229, LINC00273, LINC00304, LINC00324, LINC00327, LINC00460, LINC00475, LINC00515, LINC00526, LINC00574, LINC00685, LINC01465, LINC01548, LINC01816, LINC02145, LINC02693, LINC02716, LINC02915, LINC03042, LINGO1, LIPT2,
LITAF, LLPH, LMBR1, LMNA, LMO2, LMTK1, LNPK, LOC100128531, LOC100129550, LOC100130705, LOC100130880, LOC100131691, LOC100133091, LOC100134368, LOC100190940, LOC100268168, LOC100287042, LOC100288637, LOC100288778, LOC100288842, LOC100288846, LOC100505622, LOC100506023, LOC100506321, LOC100506548,
LOC100507250, LOC113230, LOC150776, LOC153684, LOC283922, LOC284009, LOC284080, LOC284950, LOC285074, LOC286059, LOC286114, LOC338963, LOC340074, LOC389247, LOC389765, LOC399815, LOC440434, LOC493754, LOC641367, LOC643406, LOC646214, LOC646862, LOC648987, LOC649133, LOC728392,
LOC728743, LOC729506, LOC729609, LOC729911, LOC730101, LONP2, LOXL2, LPAR5, LPAR6, LPCAT4, LPGAT1, LPIN3, LRBA, LRFN3, LRIG2, LRP11, LRP4, LRRC15, LRRC18, LRRC27, LRRC46, LRRC75A, LRRC8A, LRRFIP2, LRWD1,
LSM1, LSM11, LSM12, LSM4, LSM5, LSM6, LTBP3, LTN1, LTV1, LUC7L3, LXN, LYPLA2, LYSMD1, LYSMD2, LYSMD4, LYZL4, M6PR, MAD2L1BP, MAF, MAFG, MAFG-AS1, MAGT1, MALSU1, MALT1, MAN1C1,
MAN2B1, MAN2C1, MANBA, MANEAL, MANSC1, MAP10, MAP1S, MAP2K2, MAP3K10, MAP3K12, MAP3K14, MAPDA, MAPK13, MAPK8IP2, MAPKAPK5, MAPKAPK5-AS1, MAPKBP1, MAPRE2, MARCHF4, MARCHF9, MARCKSL1, MARF1, MARK4, MARS1, MAS1,
MASP1, MAST1, MAST2, MASTL, MATCAP1, MATCAP2, MAU2, MAVS, MAX, MBD5, MBLAC1, MBTD1, MCC, MCCD1, MCF2L2, MCM2, MCRIP1, MCRS1, MCTS2, MCU, MDH1, MDH2, MEA1, MEAF6, MED1,
MED17, MED19, MED30, MED4, MED7, MEGF8, MEGF9, MELK, MEN1, MEOX1, METTL14, METTL17, METTL23, METTL4, METTL6, MFAP1, MFF, MFN1, MFSD8, MGAT1, MGAT5B, MGC15885, MGP, MGRN1, MIA,
MIA-RAB4B, MIA3, MICAL2, MICAL3, MICALL1, MICOS13, MIEN1, MIF4GD, MIPEP, MIR1-2, MIR100HG, MIR103A2, MIR103B2, MIR106A, MIR106B, MIR1184-1, MIR1184-2, MIR1184-3, MIR1185-1, MIR1185-2, MIR1193, MIR1224, MIR1229, MIR1238, MIR1248,
MIR1253, MIR125A, MIR1276, MIR1304, MIR1306, MIR132, MIR1324, MIR138-2, MIR141, MIR142, MIR148B, MIR150, MIR1538, MIR1539, MIR155, MIR15B, MIR16-2, MIR181C, MIR181D, MIR182, MIR1827, MIR186, MIR188, MIR18B, MIR1909,
MIR190B, MIR193B, MIR19B2, MIR200C, MIR205HG, MIR20B, MIR21, MIR212, MIR22, MIR22HG, MIR23B, MIR26B, MIR3126, MIR3130-1, MIR3130-2, MIR3136, MIR3146, MIR3157, MIR3162, MIR3178, MIR3186, MIR3188, MIR3189, MIR3190, MIR3191,
MIR3193, MIR3197, MIR32, MIR320A, MIR320E, MIR328, MIR329-1, MIR329-2, MIR34A, MIR3609, MIR3616, MIR3618, MIR3622A, MIR3622B, MIR363, MIR3652, MIR3655, MIR3656, MIR365A, MIR3665, MIR3677, MIR3690, MIR381, MIR3913-1, MIR3913-2,
MIR3928, MIR3935, MIR3940, MIR424, MIR4263, MIR4290, MIR4291, MIR4294, MIR4309, MIR4323, MIR4426, MIR4434, MIR4456, MIR4458, MIR4467, MIR4482, MIR4492, MIR449C, MIR4516, MIR4517, MIR4521, MIR4523, MIR4533, MIR4534, MIR4642,
MIR4651, MIR4656, MIR4657, MIR4658, MIR4660, MIR4667, MIR4680, MIR4684, MIR4696, MIR4706, MIR4713, MIR4717, MIR4721, MIR4727, MIR4729, MIR4742, MIR4745, MIR4753, MIR4754, MIR4767, MIR4769, MIR4774, MIR4783, MIR484, MIR494,
MIR499A, MIR503, MIR504, MIR532, MIR550A1, MIR550B1, MIR564, MIR567, MIR570, MIR575, MIR589, MIR614, MIR627, MIR634, MIR639, MIR643, MIR658, MIR663A, MIR663B, MIR7-3, MIR7-3HG, MIR769, MIR877, MIR9-1HG, MIR9-3,
MIR92A2, MIR93, MIR940, MIR942, MIR99B, MIRLET7A1, MIRLET7E, MIRLET7F1, MIRLET7I, MIS12, MITD1, MIX23, MLF2, MLLT10P1, MLST8, MLX, MMGT1, MMP14, MMP17, MMP24, MMP9, MOAP1, MOB3B, MOB4, MOGS,
MOSPD2, MPC1, MPG, MPHOSPH9, MPND, MPP2, MPV17L2, MRE11, MRI1, MRM2, MRPL10, MRPL17, MRPL2, MRPL27, MRPL28, MRPL30, MRPL36, MRPL39, MRPL4, MRPL51, MRPL53, MRPL57, MRPL58, MRPS12, MRPS14,
MRPS17, MRPS18C, MRPS25, MRPS31, MRPS7, MRS2, MS4A15, MSH2, MSH3, MSRB2, MT1DP, MT1M, MTCH2, MTCL1, MTERF2, MTFMT, MTFR1, MTHFD1L, MTHFD2L, MTIF3, MTMR14, MTMR4, MTO1, MTRES1, MTRFR,
MTRNR2L2, MTRNR2L3, MUC17, MUC4, MVB12B, MVP, MXD1, MXRA7, MYBL1, MYD88, MYH1, MYL12A, MYL12B, MYO18A, MYO1F, MYPOP, MYSM1, MZF1, MZT2A, NAA20, NAA30, NAA38, NAA60, NAGLU, NANOS3,
NAPG, NARF, NARS2, NAT14, NAXE, NBPF10, NBPF15, NBPF3, NCAPD2, NCBP3, NCLN, NCOA3, NCOR1, NCR2, NDC1, NDC80, NDE1, NDEL1, NDST2, NDUFA2, NDUFA5, NDUFA6, NDUFA7, NDUFAF5, NDUFAF6,
NDUFAF8, NDUFB3, NDUFB4, NDUFB6, NDUFB7, NDUFC2, NDUFC2-KCTD14, NDUFS1, NDUFS3, NDUFS5, NDUFV1, NDUFV3, NECAB3, NEDD4, NEK10, NEK3, NEK5, NEMF, NENF, NEU1, NEUROG3, NFAT5, NFATC2, NFIC, NFIX,
NFKBIA, NFKBIB, NFKBIE, NFRKB, NFXL1, NFYA, NGF, NGFR, NHLRC2, NHP2, NIF3L1, NIFK, NIPAL2, NIPAL4, NIPSNAP2, NKAIN1, NKAP, NKIRAS1, NKPD1, NKX2-3, NLGN2, NLRC3, NMD3, NME9, NMT1,
NOG, NOL11, NOL12, NOL3, NOL6, NOP10, NOP2, NOPCHAP1, NOS1AP, NOTCH2, NOTCH2NLA, NOTCH3, NOVA2, NOXO1, NPAS4, NPB, NPLOC4, NPM2, NPPC, NPTXR, NQO2, NR1D1, NR1I3, NR2C1, NR2C2AP,
NR2E3, NR4A1, NR4A2, NR4A3, NRBP1, NRIP3, NSMCE3, NSMCE4A, NSUN5, NT5C, NTAN1, NTN4, NUB1, NUDCD3, NUDT1, NUDT19, NUDT22, NUDT8, NUFIP1, NUP107, NUP133, NUP205, NUP214, NUP43, NUP85,
NUP98, NUSAP1, NVL, NXF1, NXPE3, NYAP1, OARD1, OC90, OCIAD2, OCSTAMP, ODAD3, ODAM, ODF1, ODR4, OGDH, OGFOD3, OIP5, OPN1SW, OPTN, OR10P1, OR1I1, OR2B11, OR2Z1, OR51L1, OR51S1,
ORAI2, ORAI3, ORC2, ORC3, ORC4, ORC6, ORMDL1, OS9, OSGEP, OSTM1, OTUB2, OTUD1, OTUD6B, OXA1L, OXNAD1, P2RX5, P2RX5-TAX1BP3, P2RX6P, P2RY11, P4HB, PAAF1, PABIR1, PABPC1L, PABPC4L, PACRGL,
PACSIN1, PAGE4, PAGR1, PAK6, PALB2, PANK2, PARD6G, PARN, PARP11, PARPBP, PARVB, PASK, PBDC1, PBK, PCARE, PCBP1, PCCB, PCDH9, PCDHGC3, PCDHGC4, PCIF1, PCMT1, PCNA, PCNP, PCNX2,
PCOTH, PCP4, PCYT1A, PDAP1, PDCD5, PDCD7, PDE6D, PDE7B, PDGFB, PDHA1, PDK3, PDLIM2, PDP1, PDPK1, PDPR, PDXDC1, PEAR1, PECR, PELP1, PER1, PER2, PET100, PET117, PEX39, PEX6,
PFDN5, PGAM1, PGAM4, PGAP1, PGAP2, PGD, PGLS, PGLYRP3, PGRMC2, PHAF1, PHAX, PHC1, PHETA1, PHF11, PHF12, PHF8, PHLDA1, PHOSPHO1, PHTF2, PI4K2B, PIAS3, PIGT, PIGX, PIGY, PIGZ,
PIH1D1, PIK3R4, PIKFYVE, PILRB, PIN1, PINK1, PIP5K1A, PISD, PITHD1, PITPNM1, PIWIL1, PJVK, PKD2L1, PKIA, PKIG, PKN1, PKNOX1, PLA2G15, PLA2G2F, PLA2G4E, PLAU, PLCB1, PLCB3, PLCD3, PLCL2,
PLCXD1, PLEKHF1, PLEKHG3, PLEKHH1, PLEKHH3, PLEKHM2, PLEKHO2, PLIN3, PLK2, PLK3, PLK5, PLOD3, PLP2, PLPPR2, PLRG1, PLXNA3, PML, PMPCB, PMS1, PMS2P1, PMS2P3, PNOC, PNP, PNPLA3, PNPLA5,
PNPT1, PNRC2, POGLUT3, POLA2, POLD4, POLE3, POLH, POLK, POLQ, POLR1C, POLR2D, POLR2F, POLR2G, POLR2I, POLR2J3, POLR3A, POLR3C, POLR3D, POLR3F, POLR3K, POLRMT, POM121, POMZP3, POP7, POR,
POU2F2, POU4F3, POU5F1P4, PPAN, PPAN-P2RY11, PUDP, PVALEF, RACK1, RAMAC, RBIS, RETREG1, RETREG3, RIMOC1, RIPOR1, RIPOR3, RMC1, RUBCNL, RUSF1, SELENOH, SGF29, SHISAL1, SLC49A4, SLC60A2, SLC71A3P, SLF1,
SNORD138, SPRING1, SYNE3, TEPSIN, TIMCC, TLCD3B, TMEM266, TMEM277P, TOGARAM1, TOGARAM2, TSPOAP1, VMA22, XTBD1, YJU2, YJU2B, ZBED8L
